# Gfi1 (growth factor independent 1 transcription repressor) (part 4 of 4)

Organism: Mus musculus
Source: TFLink, small- and large-scale evidence

Targets, continued:
Septin12, Septin2, Septin3, Septin4, Septin6, Septin7, Septin8, Septin9, Serac1, Serbp1, Serf1, Serf2, Sergef, Serhl, Serinc1, Serinc2, Serinc3, Serinc4, Serinc5, Serp1, Serp2, Serpina1f, Serpinb1a, Serpinb3d, Serpinb5,
Serpinb6a, Serpinb6b, Serpinb6c, Serpinb9, Serpinb9c, Serpinb9g, Serpine1, Serpine2, Serpine3, Serpinf1, Serpinf2, Serpini1, Sertad1, Sertad2, Sertad3, Sertad4, Sertm1, Sesn1, Sesn2, Sesn3, Set, Setbp1, Setd1a, Setd1b, Setd2,
Setd3, Setd5, Setd6, Setd7, Setdb2, Setmar, Setx, Sez6, Sez6l, Sez6l2, Sf1, Sf3a1, Sf3a2, Sf3a3, Sf3b1, Sf3b2, Sf3b3, Sf3b4, Sf3b6, Sfi1, Sfmbt1, Sfmbt2, Sfn, Sfpq, Sfr1,
Sfrp1, Sfrp2, Sfswap, Sft2d1, Sft2d2, Sftpb, Sfxn1, Sfxn2, Sfxn3, Sfxn4, Sfxn5, Sgca, Sgcb, Sgcd, Sgce, Sgf29, Sgip1, Sgk1, Sgk2, Sgk3, Sgms1, Sgms2, Sgo1, Sgo2, Sgo2b,
Sgpl1, Sgpp1, Sgpp2, Sgsh, Sgsm1, Sgsm2, Sgsm3, Sgta, Sgtb, Sh2b1, Sh2b2, Sh2b3, Sh2d2a, Sh2d3c, Sh2d4a, Sh2d5, Sh2d6, Sh3bgrl, Sh3bgrl2, Sh3bgrl3, Sh3bp1, Sh3bp2, Sh3bp4, Sh3bp5, Sh3bp5l,
Sh3d19, Sh3gl1, Sh3gl3, Sh3glb1, Sh3glb2, Sh3kbp1, Sh3pxd2b, Sh3rf1, Sh3rf3, Sh3tc1, Sh3yl1, Shank1, Shank2, Shank3, Sharpin, Shb, Shbg, Shc1, Shc2, Shc3, Shc4, Shcbp1, Shcbp1l, Shd, Shf,
Shfl, Shh, Shisa2, Shisa3, Shisa4, Shisa5, Shisa7, Shisa9, Shisal1, Shisal2a, Shkbp1, Shld1, Shld2, Shmt1, Shoc2, Shox2, Shpk, Shprh, Shq1, Shroom1, Shroom3, Siae, Siah1a, Siah1b, Siah2,
Sidt1, Sidt2, Sigirr, Siglec1, Siglec15, Siglec5, Siglece, Siglecg, Siglecl2, Sigmar1, Sik1, Sik2, Sik3, Sike1, Sil1, Sim1, Simc1, Sin3a, Sin3b, Sinhcaf, Sipa1, Sipa1l1, Sipa1l3, Sir2l1, Siral2,
Sirpa, Sirpb1c, Sirpd, Sirt1, Sirt2, Sirt3, Sirt4, Sirt6, Sirt7, Sit1, Siva1, Six1, Six2, Six4, Six5, Six6, Ska1, Ska2, Ska3, Skap1, Skap2, Ski, Skic2, Skic3, Skic8,
Skil, Skint8, Skp1, Skp2, Sla, Sla2, Slain1, Slain2, Slamf9, Slbp, Slc10a3, Slc10a4, Slc10a4-ps, Slc10a7, Slc11a1, Slc11a2, Slc12a2, Slc12a4, Slc12a5, Slc12a6, Slc12a7, Slc12a8, Slc12a9, Slc13a2, Slc13a3,
Slc13a5, Slc14a1, Slc15a3, Slc15a4, Slc16a1, Slc16a10, Slc16a12, Slc16a13, Slc16a14, Slc16a3, Slc16a5, Slc16a6, Slc16a8, Slc16a9, Slc17a5, Slc17a6, Slc17a7, Slc17a8, Slc17a9, Slc18a1, Slc18a2, Slc18a3, Slc18b1, Slc19a1, Slc19a2,
Slc1a1, Slc1a2, Slc1a3, Slc1a4, Slc1a5, Slc1a6, Slc1a7, Slc20a1, Slc20a2, Slc22a14, Slc22a15, Slc22a16, Slc22a17, Slc22a21, Slc22a23, Slc22a3, Slc22a4, Slc22a5, Slc23a2, Slc23a3, Slc23a4, Slc24a2, Slc24a3, Slc24a4, Slc24a5,
Slc25a1, Slc25a10, Slc25a11, Slc25a12, Slc25a13, Slc25a14, Slc25a15, Slc25a16, Slc25a17, Slc25a18, Slc25a19, Slc25a20, Slc25a22, Slc25a23, Slc25a25, Slc25a26, Slc25a27, Slc25a28, Slc25a29, Slc25a3, Slc25a30, Slc25a31, Slc25a32, Slc25a33, Slc25a35,
Slc25a36, Slc25a38, Slc25a39, Slc25a4, Slc25a40, Slc25a42, Slc25a43, Slc25a44, Slc25a45, Slc25a46, Slc25a47, Slc25a5, Slc25a51, Slc25a53, Slc25a54, Slc26a10, Slc26a11, Slc26a2, Slc26a3, Slc26a6, Slc26a8, Slc26a9, Slc27a2, Slc27a3, Slc27a4,
Slc27a6, Slc28a1, Slc28a2, Slc29a1, Slc29a2, Slc29a3, Slc29a4, Slc2a1, Slc2a10, Slc2a13, Slc2a3, Slc2a5, Slc2a6, Slc2a8, Slc2a9, Slc30a1, Slc30a10, Slc30a2, Slc30a3, Slc30a5, Slc30a6, Slc30a7, Slc30a8, Slc30a9, Slc31a1,
Slc31a2, Slc32a1, Slc33a1, Slc33a2, Slc34a2, Slc35a1, Slc35a2, Slc35a3, Slc35a4, Slc35a5, Slc35b1, Slc35b2, Slc35b3, Slc35b4, Slc35c1, Slc35d1, Slc35d2, Slc35e1, Slc35e2, Slc35e3, Slc35e4, Slc35f1, Slc35f3, Slc35f4, Slc35f5,
Slc35f6, Slc35g1, Slc35h1, Slc36a1, Slc36a2, Slc36a4, Slc37a1, Slc37a2, Slc37a3, Slc37a4, Slc38a1, Slc38a10, Slc38a12, Slc38a2, Slc38a3, Slc38a4, Slc38a6, Slc38a8, Slc38a9, Slc39a1, Slc39a10, Slc39a11, Slc39a13, Slc39a14, Slc39a3,
Slc39a4, Slc39a5, Slc39a6, Slc39a7, Slc39a8, Slc39a9, Slc3a2, Slc40a1, Slc41a1, Slc41a2, Slc41a3, Slc43a1, Slc43a2, Slc43a3, Slc44a1, Slc44a2, Slc44a3, Slc45a1, Slc45a2, Slc45a3, Slc45a4, Slc46a1, Slc46a3, Slc47a1, Slc47a2,
Slc48a1, Slc49a3, Slc49a4, Slc4a1, Slc4a11, Slc4a1ap, Slc4a2, Slc4a3, Slc4a4, Slc4a5, Slc4a7, Slc4a8, Slc4a9, Slc50a1, Slc52a2, Slc52a3, Slc5a1, Slc5a10, Slc5a11, Slc5a2, Slc5a3, Slc5a5, Slc5a6, Slc5a8, Slc60a1,
Slc60a2a, Slc60a2b, Slc61a1, Slc66a1, Slc66a2, Slc66a3, Slc67a2, Slc68a1, Slc68a2, Slc6a11, Slc6a12, Slc6a13, Slc6a16, Slc6a17, Slc6a19, Slc6a2, Slc6a20a, Slc6a20b, Slc6a21, Slc6a3, Slc6a4, Slc6a6, Slc6a7, Slc6a8, Slc6a9,
Slc71a2, Slc72a1, Slc75a1, Slc7a1, Slc7a10, Slc7a11, Slc7a15, Slc7a2, Slc7a3, Slc7a4, Slc7a5, Slc7a6, Slc7a6os, Slc7a7, Slc7a8, Slc8a2, Slc8b1, Slc9a1, Slc9a2, Slc9a3, Slc9a4, Slc9a5, Slc9a6, Slc9a7, Slc9a8,
Slc9b1, Slc9b2, Slc9d1, Slco1a5, Slco2b1, Slco3a1, Slco4a1, Slco4c1, Slco5a1, Slf1, Slf2, Slfn14, Slfn2, Slfn3, Slfn5, Slfn8, Slfn9, Slirp, Slit1, Slit2, Slit3, Slitrk3, Slitrk5, Slk, Slmap,
Slpi, Sltm, Slx1b, Slx4, Slx4ip, Slx9, Smad1, Smad2, Smad3, Smad4, Smad5, Smad6, Smad7, Smad9, Smagp, Smap1, Smap2, Smarca4, Smarca5, Smarcad1, Smarcal1, Smarcb1, Smarcc1, Smarcc2, Smarcd1,
Smarcd2, Smarcd3, Smarce1, Smc1a, Smc1b, Smc2, Smc3, Smc4, Smc5, Smc6, Smchd1, Smco4, Smcr8, Smdt1, Smg1, Smg5, Smg6, Smg7, Smg8, Smg9, Smim1, Smim10l1, Smim10l2a, Smim11, Smim12,
Smim13, Smim14, Smim17, Smim19, Smim20, Smim26, Smim29, Smim3, Smim30, Smim33, Smim35, Smim40, Smim41, Smim5, Smim7, Smim8, Smn1, Smndc1, Smo, Smoc2, Smok2a, Smox, Smpd1, Smpd2, Smpd3,
Smpd4, Smpd5, Smpdl3a, Smpdl3b, Sms, Smtn, Smtnl1, Smu1, Smurf1, Smurf2, Smyd2, Smyd3, Smyd4, Smyd5, Snai1, Snai2, Snai3, Snap23, Snap29, Snap47, Snap91, Snapc1, Snapc2, Snapc3, Snapc4,
Snapc5, Snapin, Snca, Sncaip, Sncb, Snd1, Sned1, Snf8, Snhg11, Snhg16, Snip1, Snn, Snorc, Snph, Snrk, Snrnp200, Snrnp25, Snrnp27, Snrnp35, Snrnp40, Snrnp48, Snrnp70, Snrpa, Snrpa1, Snrpb,
Snrpb2, Snrpc, Snrpd1, Snrpd2, Snrpd3, Snrpe, Snrpf, Snrpg, Snta1, Sntb1, Sntb2, Sntg1, Sntg2, Snu13, Snupn, Snw1, Snx1, Snx10, Snx11, Snx12, Snx13, Snx14, Snx15, Snx16, Snx17,
Snx18, Snx19, Snx2, Snx21, Snx22, Snx24, Snx25, Snx27, Snx29, Snx3, Snx30, Snx31, Snx32, Snx33, Snx4, Snx5, Snx6, Snx7, Snx8, Snx9, Soat1, Soat2, Sobp, Socs1, Socs2,
Socs3, Socs4, Socs5, Socs6, Socs7, Sod1, Sod2, Sohlh2, Son, Sorbs1, Sorbs2, Sorbs3, Sorcs2, Sorcs3, Sorl1, Sort1, Sos1, Sos2, Sowahb, Sowahc, Sowahd, Sox12, Sox13, Sox17, Sox30,
Sox4, Sox5, Sox6, Sox7, Sox8, Sox9, Sp1, Sp100, Sp140l2, Sp2, Sp3, Sp4, Sp5, Sp6, Sp7, Sp9, Spa17, Spaca1, Spaca3, Spaca6, Spaca7, Spaca7b, Spaca9, Spag1, Spag16,
Spag17, Spag4, Spag5, Spag6, Spag7, Spag8, Spag9, Sparc, Sparcl1, Spart, Spast, Spata1, Spata13, Spata17, Spata2, Spata20, Spata21, Spata24, Spata25, Spata2l, Spata3, Spata31d1e, Spata31e2, Spata32, Spata33,
Spata6, Spata6l, Spata7, Spats1, Spats2, Spats2l, Spc24, Spc25, Spcs1, Spcs2, Spcs3, Spdl1, Spdya, Spdye4b, Spdye4c, Specc1, Specc1l, Spef1l, Spef2, Speg, Spesp1, Spg11, Spg21, Spg7, Sphk1,
Sphk2, Sphkap, Spi1, Spib, Spice1, Spin1, Spin4, Spindoc, Spink10, Spink2, Spink4, Spint1, Spint2, Spire2, Spmap2, Spmap2l, Spmip10, Spmip11, Spmip7, Spmip8, Spn, Spns1, Spns2, Spns3, Spo11,
Spock1, Spock3, Spon1, Spop, Spopl, Spout1, Spp1, Sppl2a, Sppl2b, Sppl2c, Sppl3, Spr, Spred1, Spred2, Spred3, Spring1, Sprr4, Sprtn, Spry1, Spry2, Spry4, Spryd3, Spryd4, Spryd7, Spsb1,
Spsb2, Spsb3, Spsb4, Spta1, Sptan1, Sptb, Sptbn1, Sptbn4, Sptlc1, Sptlc2, Sptssa, Spty2d1, Sqle, Sqor, Sqstm1, Sra1, Srbd1, Srcap, Srcin1, Srd5a1, Srd5a2, Srd5a3, Srebf1, Srebf2, Srek1ip1,
Srf, Srfbp1, Srgap1, Srgap2, Srgap3, Srgn, Sri, Srl, Srm, Srp14, Srp19, Srp68, Srp72, Srp9, Srpk1, Srpk2, Srpk3, Srpra, Srprb, Srr, Srrd, Srrm1, Srrm2, Srrm3, Srrt,
Srsf1, Srsf10, Srsf11, Srsf2, Srsf3, Srsf4, Srsf5, Srsf6, Srsf7, Srsf9, Srxn1, Ss18, Ss18l1, Ss18l2, Ssb, Ssbp1, Ssbp2, Ssbp3, Ssbp4, Ssc4d, Ssc5d, Ssh1, Ssh2, Ssh3, Ssmem1,
Ssna1, Sspo, Ssr1, Ssr2, Ssr3, Ssr4, Ssrp1, Sst, Sstr1, Sstr2, Sstr3, Ssu2, Ssu72, Ssx2ip, St13, St14, St3gal2, St3gal3, St3gal4, St3gal5, St3gal6, St6gal1, St6gal2, St6galnac1, St6galnac3,
St6galnac4, St6galnac5, St6galnac6, St7, St7l, St8sia1, St8sia3, St8sia4, St8sia5, St8sia6, Stab1, Stac, Stac2, Stac3, Stag1, Stag2, Stag3, Stam, Stam2, Stambpl1, Stap1, Stap2, Stard10, Stard13, Stard3,
Stard3nl, Stard4, Stard5, Stard6, Stard7, Stard8, Stard9, Stat3, Stat5a, Stat5b, Stat6, Stau1, Stau2, Stc1, Stc2, Steap1, Steap2, Steap3, Steap4, Stfa3, Stil, Stim1, Stim2, Stimate, Sting1,
Stip1, Stk10, Stk11, Stk11ip, Stk16, Stk17b, Stk24, Stk25, Stk26, Stk3, Stk31, Stk32a, Stk32b, Stk32c, Stk33, Stk35, Stk36, Stk38, Stk38l, Stk39, Stk4, Stk40, Stkld1, Stmn1, Stmnd1,
Stn1, Stom, Stoml1, Stoml2, Ston1, Ston2, Stox1, Stox2, Stpg1, Stpg2, Stpg3, Stpg4, Stra6l, Stra8, Strada, Stradb, Strap, Strbp, Strip1, Strip2, Strn3, Strn4, Stt3a, Stt3b, Stub1,
Stum, Stx11, Stx12, Stx16, Stx17, Stx18, Stx19, Stx1a, Stx1b, Stx2, Stx3, Stx4a, Stx5a, Stx6, Stx7, Stx8, Stxbp1, Stxbp2, Stxbp3, Stxbp4, Stxbp5, Stxbp5l, Stxbp6, Styk1, Styx,
Styxl1, Sub1, Sucla2, Suclg1, Suclg2, Suco, Suds3, Sufu, Sugct, Sugp1, Sugp2, Sugt1, Sulf1, Sulf2, Sult2a4, Sult2a8, Sult2b1, Sult4a1, Sult5a1, Sult6b1, Sumf1, Sumf2, Sumo1, Sumo2, Sumo3,
Sun1, Sun2, Sun3, Suox, Supt16, Supt20, Supt3, Supt4a, Supt5, Supt6, Supt7l, Supv3l1, Surf1, Surf2, Surf4, Surf6, Susd1, Susd2, Susd3, Susd4, Susd6, Suv39h1, Suv39h2, Suz12, Sv2a,
Sv2b, Sv2c, Svbp, Svil, Svip, Svop, Swap70, Swi5, Swsap1, Swt1, Syap1, Syce1, Syce2, Syce3, Sycp1, Sycp2, Sycp2l, Sycp3, Syde1, Syde2, Syf2, Syk, Sympk, Syn1, Syn2,
Syn3, Sync, Syncrip, Syndig1, Syne1, Syne2, Syne3, Syne4, Syngap1, Syngr1, Syngr2, Syngr3, Syngr4, Synj1, Synj2, Synj2bp, Synm, Synpo, Synpo2, Synpr, Synrg, Syp, Sypl1, Sypl2, Sys1,
Syt10, Syt11, Syt12, Syt13, Syt14, Syt15, Syt17, Syt2, Syt3, Syt4, Syt5, Syt6, Syt7, Syt8, Syt9, Sytl1, Sytl3, Syvn1, Szrd1, Szt2, T, Tab1, Tab2, Tab3, Tac1,
Tac2, Tac4, Tacc1, Tacc2, Tacc3, Taco1, Tacr1, Tada1, Tada2a, Tada2b, Tada3, Taf1, Taf10, Taf11, Taf12, Taf13, Taf15, Taf1a, Taf1b, Taf1c, Taf1d, Taf3, Taf4, Taf4b, Taf5,
Taf5l, Taf6, Taf6l, Taf7, Taf7l2, Taf8, Taf9, Tafa3, Tafa4, Tafa5, Tagap, Tagap1, Tagln2, Tal1, Tal2, Taldo1, Tamalin, Tamm41, Tanc1, Tanc2, Tango2, Tango6, Tank, Taok1, Taok2,
Taok3, Tap1, Tap2, Tapbp, Tapbpl, Tapt1, Tarbp1, Tarbp2, Tardbp, Tarm1, Tars1, Tars2, Tars3, Tas1r1, Tas1r2, Tas2r41, Tasor, Tasor2, Tasp1, Tatdn1, Tatdn2, Tatdn3, Tax1bp1, Tax1bp3, Taz,
Tbata, Tbc1d1, Tbc1d10a, Tbc1d10b, Tbc1d10c, Tbc1d12, Tbc1d13, Tbc1d14, Tbc1d15, Tbc1d16, Tbc1d17, Tbc1d19, Tbc1d2, Tbc1d20, Tbc1d22a, Tbc1d22b, Tbc1d23, Tbc1d24, Tbc1d25, Tbc1d2b, Tbc1d30, Tbc1d31, Tbc1d32, Tbc1d4, Tbc1d5,
Tbc1d7, Tbc1d8, Tbc1d8b, Tbc1d9, Tbc1d9b, Tbca, Tbcb, Tbcc, Tbccd1, Tbcd, Tbce, Tbcel, Tbck, Tbk1, Tbkbp1, Tbl1x, Tbl1xr1, Tbl2, Tbl3, Tbp, Tbpl1, Tbpl2, Tbr1, Tbrg1, Tbrg4,
Tbx15, Tbx18, Tbx2, Tbx21, Tbx3, Tbx4, Tbx5, Tbx6, Tbxa2r, Tbxas1, Tc2n, Tcaf1, Tcaf2, Tcaim, Tcam1, Tcap, Tcea1, Tcea2, Tcea3, Tceal6, Tceal9, Tceanc, Tceanc2, Tcerg1, Tcerg1l,
Tcf12, Tcf19, Tcf23, Tcf24, Tcf25, Tcf3, Tcf4, Tcf7, Tcf7l2, Tcfl5, Tchp, Tcirg1, Tcl1, Tcn2, Tcof1, Tcp1, Tcp11l1, Tcp11l2, Tcta, Tcte2, Tctn1, Tctn3, Tdg, Tdp1, Tdp2,
Tdrd1, Tdrd12, Tdrd3, Tdrd5, Tdrd6, Tdrd7, Tdrd9, Tdrkh, Tdrp, Tead2, Tead3, Tec, Tecpr1, Tecpr2, Tecr, Tectb, Tedc1, Tedc2, Teddm2, Tef, Tefm, Tek, Tekt1, Telo2, Ten1,
Tenm1, Tenm2, Tenm3, Tenm4, Tent2, Tent4a, Tent4b, Tent5a, Tent5b, Tent5c, Tent5d, Tep1, Tepsin, Terb1, Terb2, Terf1, Terf2, Tert, Tes, Tesc, Tesk1, Tesk2, Tesmin, Tespa1, Tet1,
Tet2, Tet3, Tex10, Tex101, Tex12, Tex14, Tex15, Tex16, Tex19.1, Tex2, Tex22, Tex26, Tex261, Tex264, Tex29, Tex30, Tex44, Tex54, Tex9, Tfam, Tfap2c, Tfap4, Tfb1m, Tfb2m, Tfcp2,
Tfcp2l1, Tfdp1, Tfdp2, Tfe3, Tfeb, Tfec, Tff1, Tff2, Tfg, Tfip11, Tfpi, Tfpi2, Tfpt, Tfr2, Tfrc, Tg, Tgds, Tgfa, Tgfb1, Tgfb2, Tgfb3, Tgfbi, Tgfbr1, Tgfbr3, Tgfbr3l,
Tgfbrap1, Tgif1, Tgif2, Tgm1, Tgm2, Tgm4, Tgm5, Tgoln1, Tgs1, Tgtp1, Tgtp2, Th, Tha1, Thada, Thap1, Thap11, Thap12, Thap2, Thap3, Thap4, Thap7, Thbd, Thbs1, Thbs3, Thbs4,
Them4, Them5, Them6, Them7, Themis, Themis2, Themis3, Thg1l, Thnsl1, Thnsl2, Thoc1, Thoc2, Thoc2l, Thoc3, Thoc6, Thoc7, Thop1, Thra, Thrap3, Thrb, Thsd1, Thsd4, Thsd7a, Thsd7b, Thtpa,
Thumpd1, Thumpd2, Thumpd3, Thy1, Thyn1, Tia1, Tial1, Tiam1, Tiam2, Ticam1, Ticam2, Ticrr, Tie1, Tifa, Tigar, Tigd2, Tigd3, Tigd5, Tigit, Timcc, Timd2, Timeless, Timm10, Timm10b, Timm13,
Timm17a, Timm17b, Timm21, Timm22, Timm23, Timm44, Timm50, Timm8a1, Timm8b, Timm9, Timmdc1, Timp1, Timp2, Timp3, Timp4, Tinagl1, Tinf2, Tiparp, Tipin, Tiprl, Tirap, Tjap1, Tjp1, Tjp2, Tjp3,
Tk1, Tk2, Tkt, Tlcd1, Tlcd2, Tlcd3a, Tlcd4, Tlcd5, Tldc2, Tle1, Tle2, Tle3, Tle4, Tle5, Tle6, Tlk1, Tlk2, Tll1, Tll2, Tln1, Tlnrd1, Tlr1, Tlr12, Tlr4, Tlr5,
Tlr6, Tlr7, Tlr8, Tlr9, Tlx2, Tlx3, Tm2d1, Tm2d2, Tm2d3, Tm4sf5, Tm6sf1, Tm7sf2, Tm7sf3, Tm9sf1, Tm9sf2, Tm9sf3, Tm9sf4, Tm9sf5, Tma16, Tma7, Tmbim1, Tmbim4, Tmbim6, Tmc4, Tmc5,
Tmc6, Tmc7, Tmc8, Tmcc1, Tmcc2, Tmcc3, Tmco1, Tmco6, Tmed1, Tmed10, Tmed2, Tmed3, Tmed4, Tmed5, Tmed6, Tmed7, Tmed8, Tmed9, Tmeff1, Tmeff2, Tmem100, Tmem101, Tmem106a, Tmem106b, Tmem106c,
Tmem107, Tmem108, Tmem109, Tmem11, Tmem115, Tmem116, Tmem117, Tmem119, Tmem120a, Tmem120b, Tmem121b, Tmem123, Tmem125, Tmem126a, Tmem126b, Tmem127, Tmem128, Tmem129, Tmem130, Tmem131, Tmem131l, Tmem132a, Tmem132b, Tmem132c, Tmem135,
Tmem138, Tmem140, Tmem141, Tmem143, Tmem144, Tmem145, Tmem147, Tmem14a, Tmem14c, Tmem150a, Tmem150b, Tmem151a, Tmem154, Tmem156, Tmem158, Tmem160, Tmem161a, Tmem161b, Tmem163, Tmem164, Tmem165, Tmem167, Tmem167b, Tmem168, Tmem169,
Tmem170, Tmem170b, Tmem171, Tmem174, Tmem175, Tmem176a, Tmem176b, Tmem177, Tmem178, Tmem178b, Tmem179, Tmem179b, Tmem18, Tmem182, Tmem183a, Tmem184a, Tmem184b, Tmem184c, Tmem185a, Tmem186, Tmem19, Tmem191, Tmem192, Tmem196, Tmem198,
Tmem198b, Tmem201, Tmem203, Tmem204, Tmem205, Tmem208, Tmem209, Tmem213, Tmem214, Tmem215, Tmem216, Tmem217, Tmem218, Tmem219, Tmem220, Tmem221, Tmem222, Tmem223, Tmem229a, Tmem229b, Tmem230, Tmem231, Tmem232, Tmem234, Tmem235,
Tmem237, Tmem238l, Tmem240, Tmem242, Tmem243, Tmem245, Tmem248, Tmem25, Tmem256, Tmem258, Tmem259, Tmem260, Tmem263, Tmem265, Tmem266, Tmem267, Tmem268, Tmem270, Tmem271rt, Tmem273, Tmem275, Tmem33, Tmem35b, Tmem38a, Tmem38b,
Tmem39a, Tmem39b, Tmem40, Tmem41a, Tmem41b, Tmem42, Tmem43, Tmem44, Tmem45a, Tmem50a, Tmem50b, Tmem51, Tmem53, Tmem59, Tmem59l, Tmem60, Tmem62, Tmem63a, Tmem63b, Tmem64, Tmem65, Tmem67, Tmem68, Tmem70, Tmem71,
Tmem74, Tmem74b, Tmem79, Tmem80, Tmem82, Tmem86a, Tmem86b, Tmem87a, Tmem87b, Tmem89, Tmem8b, Tmem9, Tmem91, Tmem94, Tmem97, Tmem98, Tmem9b, Tmf1, Tmie, Tmigd3, Tmod1, Tmod2, Tmod3, Tmpo, Tmppe,
Tmprss11c, Tmprss12, Tmprss13, Tmprss5, Tmsb10, Tmsb4x, Tmt1a, Tmtc1, Tmtc2, Tmtc3, Tmtc4, Tmub1, Tmub2, Tmx1, Tmx2, Tmx3, Tmx4, Tnfaip1, Tnfaip2, Tnfaip3, Tnfaip8, Tnfaip8l1, Tnfaip8l2, Tnfaip8l3, Tnfrsf10b,
Tnfrsf11a, Tnfrsf11b, Tnfrsf12a, Tnfrsf13c, Tnfrsf14, Tnfrsf18, Tnfrsf19, Tnfrsf1a, Tnfrsf1b, Tnfrsf21, Tnfrsf22, Tnfrsf23, Tnfrsf25, Tnfrsf26, Tnfrsf4, Tnfrsf8, Tnfrsf9, Tnfsf11, Tnfsf12, Tnfsf13b, Tnfsf14, Tnfsfm13, Tnik, Tnip1, Tnip2,
Tnk1, Tnk2, Tnks, Tnks2, Tnni1, Tnni2, Tnni3, Tnnt1, Tnnt3, Tnpo1, Tnpo2, Tnpo3, Tnrc18, Tnrc6b, Tnrc6c, Tns1, Tns2, Tns3, Tob1, Tob2, Toe1, Togaram1, Tollip, Tom1, Tom1l1,
Tom1l2, Tomm20, Tomm20l, Tomm22, Tomm34, Tomm40, Tomm40l, Tomm5, Tomm6, Tomm7, Tomm70a, Tomt, Top1, Top1mt, Top2a, Top2b, Top3a, Top3b, Top6bl, Topaz1, Topbp1, Topors, Tor1a, Tor1aip1, Tor1aip2,
Tor1b, Tor2a, Tor3a, Tor4a, Tox, Tox2, Tox4, Tpbg, Tpbgl, Tpcn1, Tpcn2, Tpd52, Tpd52l1, Tpd52l2, Tpgs1, Tpgs2, Tph1, Tph2, Tpi1, Tpk1, Tpm1, Tpm2, Tpm3, Tpm4, Tpmt,
Tpp2, Tppp, Tppp3, Tpr, Tpra1, Tprg1l, Tprkb, Tprn, Tpsab1, Tpsg1, Tpst1, Tpst2, Tpt1, Tpx2, Tra2a, Tra2b, Trabd, Trabd2b, Tradd, Traf1, Traf2, Traf3, Traf3ip2, Traf3ip3, Traf4,
Traf5, Traf6, Traf7, Trafd1, Traip, Traj38, Traj39, Traj53, Trak2, Tram1, Tram2, Trank1, Trap1, Trappc1, Trappc10, Trappc11, Trappc12, Trappc13, Trappc14, Trappc2, Trappc2b, Trappc2l, Trappc3, Trappc3l, Trappc4,
Trappc6a, Trappc6b, Trappc8, Trappc9, Trav1, Trav21-dv12, Trav6d-3, Trbj2-5, Trbj2-7, Trbv1, Trbv12-2, Trbv2, Trbv5, Trdj2, Trdmt1, Treh, Trem1, Trem2, Trem3, Treml2, Treml4, Treml6, Trex1, Trf, Trgj2,
Trgj4, Trgv3, Trgv6, Trh, Trhde, Triap1, Trib1, Trib2, Trib3, Tril, Trim10, Trim11, Trim12c, Trim13, Trim14, Trim16, Trim17, Trim2, Trim21, Trim23, Trim24, Trim25, Trim26, Trim27, Trim28,
Trim3, Trim30b, Trim32, Trim35, Trim36, Trim37, Trim39, Trim41, Trim44, Trim45, Trim46, Trim47, Trim55, Trim56, Trim59, Trim6, Trim62, Trim63, Trim65, Trim66, Trim67, Trim68, Trim69, Trim7, Trim72,
Trim8, Trim80, Trio, Triobp, Trip10, Trip11, Trip12, Trip13, Trip4, Trip6, Triqk, Trir, Trit1, Trmo, Trmt1, Trmt10a, Trmt10b, Trmt10c, Trmt11, Trmt112, Trmt13, Trmt1l, Trmt2a, Trmt2b, Trmt44,
Trmt5, Trmt6, Trmt61a, Trmt9b, Trmu, Trnau1ap, Trnp1, Trnt1, Troap, Trp53, Trp53bp1, Trp53bp2, Trp53i11, Trp53i13, Trp53inp1, Trp53inp2, Trp53rka, Trp53rkb, Trp53tg5, Trpa1, Trpc1, Trpc4, Trpc4ap, Trpc5, Trpc7,
Trpd52l3, Trpm1, Trpm2, Trpm3, Trpm4, Trpm5, Trpm7, Trpm8, Trps1, Trpt1, Trpv2, Trpv4, Trrap, Trub1, Trub2, Tsacc, Tsc1, Tsc2, Tsc22d1, Tsc22d2, Tsc22d3, Tsc22d4, Tsen15, Tsen2, Tsen34,
Tsen54, Tsfm, Tsg101, Tsga10, Tsga10ip, Tshr, Tshz1, Tshz2, Tsku, Tsn, Tsnax, Tsnaxip1, Tspan1, Tspan11, Tspan12, Tspan13, Tspan14, Tspan15, Tspan17, Tspan18, Tspan2, Tspan3, Tspan31, Tspan32, Tspan33,
Tspan4, Tspan5, Tspan7, Tspan9, Tspear, Tspo, Tspo2, Tspoap1, Tspyl1, Tspyl2, Tspyl4, Tsr1, Tsr2, Tsr3, Tssc4, Tssk6, Tst, Tstd1, Tstd2, Tstd3, Ttbk1, Ttbk2, Ttc1, Ttc12, Ttc13,
Ttc14, Ttc16, Ttc17, Ttc19, Ttc21a, Ttc21b, Ttc23, Ttc23l, Ttc24, Ttc27, Ttc28, Ttc3, Ttc33, Ttc34, Ttc38, Ttc39a, Ttc39b, Ttc39c, Ttc39d, Ttc4, Ttc41, Ttc5, Ttc7, Ttc7b, Ttc8,
Ttc9, Ttc9b, Ttc9c, Ttf1, Ttf2, Tti1, Tti2, Ttk, Ttl, Ttll1, Ttll10, Ttll11, Ttll12, Ttll13, Ttll4, Ttll5, Ttll6, Ttll7, Ttll8, Ttll9, Ttn, Ttpa, Ttpal, Ttyh1, Ttyh2,
Ttyh3, Tub, Tuba1a, Tuba1b, Tuba1c, Tuba3a, Tuba4a, Tuba8, Tubb1, Tubb2a, Tubb2b, Tubb3, Tubb4b, Tubb5, Tubb6, Tubd1, Tube1, Tubg1, Tubg2, Tubgcp2, Tubgcp3, Tubgcp4, Tubgcp5, Tubgcp6, Tufm,
Tuft1, Tulp2, Tulp3, Tulp4, Tunar, Tusc1, Tusc2, Tusc3, Tut1, Tut4, Tut7, Tvp23b, Twf1, Twf2, Twist1, Twnk, Twsg1, Txlna, Txlnb, Txlng, Txn1, Txn2, Txndc11, Txndc12, Txndc15,
Txndc16, Txndc17, Txndc5, Txndc9, Txnip, Txnl1, Txnl4a, Txnl4b, Txnrd1, Txnrd2, Txnrd3, Tymp, Tyms, Tyro3, Tyrobp, Tyrp1, Tysnd1, Tyw1, Tyw2, Tyw3, Tyw5, Tzmp1, U2af1, U2af1l4, U2af2,
U2surp, Uaca, Uap1, Uap1l1, Uba1, Uba2, Uba3, Uba5, Uba52, Uba6, Uba7, Ubac1, Ubac2, Ubald1, Ubald2, Ubap1, Ubap2, Ubap2l, Ubash3a, Ubash3b, Ubb, Ubc, Ube2a, Ube2b, Ube2c,
Ube2d1, Ube2d2a, Ube2d2b, Ube2d3, Ube2e1, Ube2e2, Ube2e3, Ube2f, Ube2g1, Ube2g2, Ube2h, Ube2i, Ube2j1, Ube2j2, Ube2k, Ube2l3, Ube2l6, Ube2m, Ube2n, Ube2o, Ube2q1, Ube2q2, Ube2q2l, Ube2ql1, Ube2r2,
Ube2s, Ube2t, Ube2v1, Ube2v2, Ube2w, Ube2z, Ube3a, Ube3b, Ube3c, Ube3d, Ube4a, Ube4b, Ubfd1, Ubiad1, Ubl3, Ubl4a, Ubl5, Ubl7, Ublcp1, Ubn1, Ubn2, Ubox5, Ubp1, Ubqln1, Ubqln2,
Ubqln4, Ubr1, Ubr2, Ubr3, Ubr4, Ubr5, Ubr7, Ubtd1, Ubtd2, Ubxn1, Ubxn10, Ubxn11, Ubxn2a, Ubxn2b, Ubxn4, Ubxn6, Ubxn7, Ubxn8, Uchl1, Uchl3, Uchl5, Uck1, Uck2, Uckl1, Ucn2,
Ucp1, Ucp2, Uevld, Ufd1, Ufl1, Ufm1, Ufsp1, Ufsp2, Ugcg, Ugdh, Uggt1, Uggt2, Ugp2, Ugt1a1, Ugt1a2, Ugt1a6a, Ugt1a6b, Ugt8a, Uhmk1, Uhrf1, Uhrf2, Uimc1, Ulbp1, Ulbp3, Ulk1,
Ulk2, Ulk3, Ulk4, Umad1, Umodl1, Umps, Unc119, Unc119b, Unc13a, Unc13b, Unc13d, Unc45a, Unc45b, Unc50, Unc5a, Unc5b, Unc5c, Unc5cl, Unc5d, Unc79, Unc80, Unc93b1, Uncx, Ung, Unk,
Unkl, Upb1, Upf1, Upf2, Upf3a, Upf3b, Upk1b, Upk2, Upk3a, Upk3bl, Upp1, Upp2, Uprt, Uqcc1, Uqcc2, Uqcc3, Uqcc4, Uqcc5, Uqcc6, Uqcr10, Uqcr11, Uqcrb, Uqcrc1, Uqcrc2, Uqcrfs1,
Uqcrh, Uqcrq, Urad, Urb1, Urb2, Urgcp, Uri1, Urm1, Uroc1, Urod, Uros, Usb1, Use1, Usf1, Usf2, Usf3, Ush1c, Ush1g, Ush2a, Ushbp1, Uso1, Usp1, Usp10, Usp11, Usp12,
Usp13, Usp14, Usp15, Usp16, Usp18, Usp19, Usp2, Usp20, Usp21, Usp22, Usp24, Usp25, Usp27x, Usp28, Usp29, Usp3, Usp30, Usp31, Usp32, Usp33, Usp34, Usp35, Usp36, Usp37, Usp38,
Usp4, Usp40, Usp42, Usp43, Usp45, Usp46, Usp47, Usp48, Usp49, Usp5, Usp53, Usp54, Usp6nl, Usp8, Usp9x, Uspl1, Ust, Utf1, Utp11, Utp14a, Utp14b, Utp15, Utp18, Utp20, Utp23,
Utp25, Utp3, Utp4, Utp6, Uvrag, Uvssa, Uxs1, Uxt, Vac14, Vamp1, Vamp2, Vamp3, Vamp4, Vamp5, Vamp8, Vangl1, Vangl2, Vapa, Vapb, Vars1, Vars2, Vash2, Vasn, Vasp, Vat1,
Vat1l, Vav1, Vav2, Vav3, Vax1, Vbp1, Vcan, Vcf1, Vcf2, Vcl, Vcp, Vcpip1, Vcpkmt, Vdac1, Vdac2, Vdac3, Vdr, Vegfa, Vegfb, Vegfc, Vezf1, Vezt, Vgf, Vgll3, Vgll4,
Vhl, Vil1, Vill, Vim, Vipas39, Vipr1, Vipr2, Virma, Vkorc1, Vkorc1l1, Vldlr, Vma12, Vma21, Vma22, Vmac, Vmn1r4, Vmn2r2, Vmp1, Vopp1, Vpreb1a, Vps11, Vps13a, Vps13b, Vps13c, Vps13d,
Vps16, Vps18, Vps25, Vps26a, Vps26b, Vps26c, Vps28, Vps29, Vps33a, Vps33b, Vps35, Vps35l, Vps36, Vps37a, Vps37b, Vps37c, Vps37d, Vps39, Vps45, Vps4a, Vps4b, Vps50, Vps51, Vps52, Vps53,
Vps54, Vps72, Vps8, Vps9d1, Vrk1, Vrk2, Vrk3, Vsig10, Vsig8, Vsir, Vstm2a, Vstm2l, Vstm4, Vstm5, Vta1, Vti1a, Vti1b, Vtn, Vwa1, Vwa2, Vwa3a, Vwa3b, Vwa5a, Vwa5b1, Vwa5b2,
Vwa8, Vwc2, Vwc2l, Vwf, Wac, Wapl, Wars1, Wars2, Wasf1, Wasf2, Washc1, Washc2, Washc3, Washc4, Washc5, Wasl, Wbp1, Wbp11, Wbp1l, Wbp2, Wbp4, Wdcp, Wdfy1, Wdfy2, Wdfy3,
Wdfy4, Wdhd1, Wdpcp, Wdr1, Wdr11, Wdr12, Wdr13, Wdr17, Wdr18, Wdr19, Wdr24, Wdr25, Wdr26, Wdr3, Wdr31, Wdr33, Wdr35, Wdr36, Wdr37, Wdr38, Wdr4, Wdr41, Wdr43, Wdr44, Wdr45,
Wdr45b, Wdr46, Wdr47, Wdr48, Wdr5, Wdr53, Wdr54, Wdr55, Wdr59, Wdr5b, Wdr6, Wdr62, Wdr7, Wdr70, Wdr72, Wdr73, Wdr74, Wdr75, Wdr76, Wdr77, Wdr81, Wdr82, Wdr83, Wdr83os, Wdr86,
Wdr89, Wdr90, Wdr91, Wdr93, Wdr95, Wdsub1, Wdtc1, Wee1, Wfdc1, Wfdc10, Wfdc11, Wfdc12, Wfdc15b, Wfdc2, Wfdc21, Wfdc3, Wfdc5, Wfs1, Whamm, Whr1, Whrn, Wif1, Wipf1, Wipf2, Wipf3,
Wipi1, Wipi2, Wiz, Wls, Wnk1, Wnk4, Wnt1, Wnt10a, Wnt10b, Wnt11, Wnt2b, Wnt3, Wnt4, Wnt5a, Wnt5b, Wnt6, Wnt7a, Wnt8a, Wnt9b, Wrap53, Wrap73, Wrn, Wrnip1, Wsb1, Wsb2,
Wscd1, Wscd2, Wtap, Wtip, Wwc2, Wwox, Wwp1, Wwp2, Wwtr1, Xab2, Xaf1, Xbp1, Xcl1, Xiap, Xk, Xkr4, Xkr5, Xkr6, Xkr7, Xkr8, Xndc1, Xntrpc, Xpa, Xpc, Xpnpep1,
Xpnpep2, Xpnpep3, Xpo1, Xpo4, Xpo5, Xpo6, Xpo7, Xpot, Xpr1, Xrcc1, Xrcc2, Xrcc3, Xrcc4, Xrcc5, Xrcc6, Xrn1, Xrn2, Xrra1, Xtbd1, Xxylt1, Xylb, Xylt1, Xylt2, Yae1d1, Yaf2,
Yap1, Yars1, Yars2, Ybey, Ybx1, Ybx2, Ybx3, Ydjc, Yeats2, Yeats4, Yes1, Yif1a, Yif1b, Yipf1, Yipf2, Yipf3, Yipf4, Yipf5, Yipf6, Yjefn3, Yju2, Yju2b, Ykt6, Ylpm1, Yme1l1,
Yod1, Ypel1, Ypel2, Ypel3, Ypel4, Ypel5, Yrdc, Ythdc1, Ythdf1, Ythdf2, Ythdf3, Ywhab, Ywhae, Ywhag, Ywhah, Ywhaq, Ywhaz, Yy1, Yy2, Zan, Zap70, Zar1, Zbbx, Zbed3, Zbed4,
Zbed6, Zbp1, Zbtb1, Zbtb10, Zbtb11, Zbtb12, Zbtb14, Zbtb16, Zbtb17, Zbtb18, Zbtb2, Zbtb20, Zbtb21, Zbtb22, Zbtb24, Zbtb25, Zbtb26, Zbtb3, Zbtb32, Zbtb33, Zbtb34, Zbtb35, Zbtb37, Zbtb38, Zbtb39,
Zbtb4, Zbtb40, Zbtb41, Zbtb42, Zbtb43, Zbtb44, Zbtb45, Zbtb46, Zbtb47, Zbtb48, Zbtb49, Zbtb5, Zbtb6, Zbtb7a, Zbtb7b, Zbtb7c, Zbtb8os, Zbtb9, Zc2hc1a, Zc2hc1c, Zc3h10, Zc3h11a, Zc3h12a, Zc3h12c, Zc3h12d,
Zc3h13, Zc3h14, Zc3h15, Zc3h18, Zc3h3, Zc3h4, Zc3h6, Zc3h7a, Zc3h8, Zc3hav1, Zc3hav1l, Zc3hc1, Zcchc10, Zcchc14, Zcchc17, Zcchc18, Zcchc2, Zcchc24, Zcchc3, Zcchc4, Zcchc7, Zcchc8, Zcchc9, Zcrb1, Zcwpw1,
Zdbf2, Zdhhc11, Zdhhc12, Zdhhc13, Zdhhc14, Zdhhc16, Zdhhc17, Zdhhc18, Zdhhc2, Zdhhc20, Zdhhc21, Zdhhc22, Zdhhc23, Zdhhc24, Zdhhc3, Zdhhc4, Zdhhc5, Zdhhc6, Zdhhc7, Zdhhc8, Zdhhc9, Zeb1, Zeb2, Zer1, Zfand1,
Zfand2a, Zfand2b, Zfand3, Zfand4, Zfand5, Zfand6, Zfas1, Zfat, Zfc3h1, Zfhx2, Zfhx3, Zfp1, Zfp1003, Zfp1006, Zfp1007, Zfp1008, Zfp101, Zfp105, Zfp106, Zfp109, Zfp11, Zfp110, Zfp112, Zfp113, Zfp114,
Zfp119a, Zfp119b, Zfp12, Zfp120, Zfp128, Zfp13, Zfp141, Zfp142, Zfp143, Zfp146, Zfp148, Zfp157, Zfp169, Zfp174, Zfp180, Zfp182, Zfp184, Zfp185, Zfp189, Zfp2, Zfp202, Zfp207, Zfp213, Zfp217, Zfp219,
Zfp229, Zfp235, Zfp236, Zfp239, Zfp24, Zfp248, Zfp251, Zfp26, Zfp260, Zfp263, Zfp266, Zfp275, Zfp276, Zfp277, Zfp28, Zfp280b, Zfp280c, Zfp280d, Zfp281, Zfp282, Zfp286, Zfp287, Zfp292, Zfp296, Zfp3,
Zfp30, Zfp316, Zfp317, Zfp318, Zfp319, Zfp322a, Zfp324, Zfp326, Zfp329, Zfp334, Zfp335, Zfp341, Zfp346, Zfp35, Zfp354a, Zfp354b, Zfp354c, Zfp358, Zfp36, Zfp362, Zfp365, Zfp367, Zfp369, Zfp36l1, Zfp36l2,
Zfp37, Zfp382, Zfp383, Zfp384, Zfp385a, Zfp385b, Zfp39, Zfp395, Zfp397, Zfp398, Zfp40, Zfp407, Zfp408, Zfp41, Zfp410, Zfp414, Zfp420, Zfp422, Zfp423, Zfp426, Zfp428, Zfp429, Zfp438, Zfp444, Zfp445,
Zfp446, Zfp449, Zfp451, Zfp454, Zfp455, Zfp457, Zfp458, Zfp459, Zfp46, Zfp462, Zfp467, Zfp472, Zfp473, Zfp493, Zfp507, Zfp51, Zfp511, Zfp512, Zfp512b, Zfp513, Zfp516, Zfp518a, Zfp518b, Zfp521, Zfp523,
Zfp524, Zfp526, Zfp532, Zfp536, Zfp54, Zfp541, Zfp551, Zfp553, Zfp558, Zfp560, Zfp563, Zfp566, Zfp568, Zfp57, Zfp574, Zfp575, Zfp579, Zfp58, Zfp580, Zfp583, Zfp592, Zfp593, Zfp595, Zfp597, Zfp598,
Zfp599, Zfp60, Zfp605, Zfp606, Zfp607a, Zfp607b, Zfp608, Zfp609, Zfp61, Zfp612, Zfp617, Zfp619, Zfp62, Zfp622, Zfp623, Zfp628, Zfp629, Zfp637, Zfp638, Zfp639, Zfp64, Zfp641, Zfp644, Zfp646, Zfp65,
Zfp652, Zfp653, Zfp655, Zfp658, Zfp661, Zfp663, Zfp664, Zfp667, Zfp668, Zfp672, Zfp677, Zfp68, Zfp687, Zfp688, Zfp689, Zfp69, Zfp691, Zfp692, Zfp696, Zfp697, Zfp7, Zfp703, Zfp704, Zfp706, Zfp707,
Zfp708, Zfp709, Zfp710, Zfp712, Zfp715, Zfp719, Zfp729a, Zfp729b, Zfp738, Zfp74, Zfp740, Zfp746, Zfp747, Zfp747l1, Zfp748, Zfp750, Zfp759, Zfp760, Zfp763, Zfp764, Zfp764l1, Zfp768, Zfp770, Zfp771, Zfp777,
Zfp784, Zfp786, Zfp787, Zfp788, Zfp790, Zfp791, Zfp799, Zfp800, Zfp804a, Zfp808, Zfp81, Zfp810, Zfp819, Zfp82, Zfp821, Zfp825, Zfp827, Zfp830, Zfp839, Zfp84, Zfp846, Zfp85, Zfp850, Zfp853, Zfp865,
Zfp866, Zfp867, Zfp87, Zfp871, Zfp872, Zfp874a, Zfp874b, Zfp879, Zfp882, Zfp9, Zfp90, Zfp91, Zfp93, Zfp932, Zfp933, Zfp935, Zfp936, Zfp938, Zfp94, Zfp940, Zfp942, Zfp943, Zfp945, Zfp946, Zfp947,
Zfp948, Zfp949, Zfp950, Zfp952, Zfp953, Zfp956, Zfp957, Zfp958, Zfp959, Zfp960, Zfp961, Zfp963, Zfp971, Zfp974, Zfp975, Zfp976, Zfp984, Zfp994, Zfp995, Zfpl1, Zfpm1, Zfpm2, Zfr, Zfr2, Zfx,
Zfyve1, Zfyve16, Zfyve19, Zfyve21, Zfyve26, Zfyve27, Zfyve28, Zfyve9, Zglp1, Zgpat, Zgrf1, Zhx1, Zhx2, Zhx3, Zic1, Zic4, Zic5, Zik1, Zim1, Zkscan1, Zkscan14, Zkscan16, Zkscan17, Zkscan2, Zkscan3,
Zkscan4, Zkscan5, Zkscan6, Zkscan8, Zmat1, Zmat2, Zmat3, Zmat5, Zmiz1, Zmiz2, Zmpste24, Zmym1, Zmym2, Zmym3, Zmym4, Zmym5, Zmym6, Zmynd10, Zmynd11, Zmynd12, Zmynd15, Zmynd19, Zmynd8, Znfx1, Zng1,
Znhit1, Znhit2, Znhit3, Znhit6, Znrd2, Znrf1, Znrf2, Znrf3, Znrf4, Zp1, Zp2, Zp3, Zp3r, Zpbp, Zpbp2, Zpld2, Zpr1, Zranb1, Zranb2, Zranb3, Zrsr2, Zrsr2-ps1, Zscan10, Zscan12, Zscan2,
Zscan20, Zscan21, Zscan22, Zscan25, Zscan26, Zscan29, Zswim1, Zswim2, Zswim3, Zswim4, Zswim5, Zswim6, Zswim7, Zswim8, Zswim9, Zup1, Zw10, Zwilch, Zwint, Zxdc, Zyg11a, Zyg11b, Zyx, Zzef1, Zzz3
